# M.dl

Organism: Caenorhabditis elegans
Source: Alliance of Genome Resources curated wild-type expression

post-embryonic cell of pedigree M.dl

Genes expressed here (4):
- fozi-1 (Formin-homology and zinc finger domains protein 1): (Nematoda Life Stage, immunohistochemistry) PMID:17138663
- hlh-8 (Twist-related protein): (Nematoda Life Stage, in situ reporter) PMID:9716413; (Nematoda Life Stage, immunohistochemistry) PMID:9716413
- inx-3 (Innexin-3): (Nematoda Life Stage, immunohistochemistry) PMID:12679112
- mls-2 (Homeobox protein mls-2): (Nematoda Life Stage, immunohistochemistry) PMID:16107479

Identifier: WBbt:0007161
Parent terms: is a post-embryonic cell
